Organism: Homo sapiens
Source: Harmonizome dataset GO Biological Process Annotations 2015
Set type: biological process

Genes (13):
HNF1B, SOX9, GREM1, NOG, WNT9B, GDNF, SOX8, CTNNB1, WNT6, SIX1, PAX8, PAX2, GATA3

Set: nephron tubule formation
The developmental process pertaining to the initial formation of a nephron tubule from unspecified parts. A nephron tubule is an epithelial tube that is part of the nephron, the functional part of the kidney. (Gene Ontology, GO_0072079)
Link: http://amigo.geneontology.org/amigo/term/GO:0072079
